ZNF786 (zinc finger protein 786)
Homo sapiens, TransmiR v3, ChIP-seq

Level 1: binding at a predicted promoter (5):
- hsa-mir-4485
- hsa-mir-12136
- hsa-mir-4793
- hsa-mir-7-3
- hsa-mir-4503
